# PMC3470785-NIHMS377161-supplement-12.pdf-208-IRX5 IRX5

Organism: Homo sapiens
Source: Enrichr library Rummagene transcription factors
Set type: gene sets mined from supplementary tables of open-access papers
Resource: https://rummagene.com/

Genes (31):
- ABCC8 (ATP binding cassette subfamily C member 8)
- ADSL (adenylosuccinate lyase)
- AKAP17A (A-kinase anchoring protein 17A)
- AKAP17BP (A-kinase anchoring protein 17B, pseudogene)
- B4GALT3 (beta-1,4-galactosyltransferase 3)
- CAMP (cathelicidin antimicrobial peptide)
- CUL4B (cullin 4B)
- FLT1 (fms related receptor tyrosine kinase 1)
- KCNF1 (potassium voltage-gated channel modifier subfamily F member 1)
- KCNK2 (potassium two pore domain channel subfamily K member 2)
- KLRG1 (killer cell lectin like receptor G1)
- MADD (MAP kinase activating death domain)
- MPZ (myelin protein zero)
- NAT8 (N-acetyltransferase 8 (putative))
- NAT8B (N-acetyltransferase 8B (putative, gene/pseudogene))
- NEUROD2 (neuronal differentiation 2)
- NFX1 (nuclear transcription factor, X-box binding 1)
- PCDH7 (protocadherin 7)
- PIP5K1A (phosphatidylinositol-4-phosphate 5-kinase type 1 alpha)
- RAD51B (RAD51 paralog B)
- RGS6 (regulator of G protein signaling 6)
- SLC4A7 (solute carrier family 4 member 7)
- SYN2 (synapsin II)
- TNFAIP8 (TNF alpha induced protein 8)
- TRIM33 (tripartite motif containing 33)
- TRIOBP (TRIO and F-actin binding protein)
- WNT7A (Wnt family member 7A)
- WTAP (WT1 associated protein)
- ZFAND5 (zinc finger AN1-type containing 5)
- ZMYM2 (zinc finger MYM-type containing 2)
- ZNF174 (zinc finger protein 174)

Study: PMC3470785
